Organism: Mus musculus
Source: DIANA-TarBase v9 (part 2 of 2)

Targets supported by HITS-CLIP, continued:
Nptx1, Nr1d1, Nr2c1, Nr2f1, Nr3c1, Nr4a1, Nr4a2, Nr4a3, Nr6a1, Nras, Nrdc, Nrde2, Nrep, Nrg1, Nrip1, Nrp2, Nrxn1, Nrxn2, Nrxn3, Nsd1, Nsd2, Nsd3, Nsdhl, Nsg1, Nsg2,
Nsmaf, Nsmce2, Nsmce4a, Nsun2, Nt5c3, Nt5dc3, Nt5e, Ntm, Ntn1, Ntrk2, Nuak1, Nuak2, Nucks1, Nucleolin, Nudt4, Numb, Nup107, Nup133, Nup153, Nup155, Nup188, Nup210, Nup37, Nup58, Nup98,
Nus1, Nxn, Nxpe3, Nxt1, Oat, Oaz2, Obscn, Odf2l, Oga, Ogdh, Olfm1, Opa1, Opcml, Orc3, Orc4, Orc5, Orc6, Ormdl1, Os9, Osbp, Osbpl11, Osbpl3, Osbpl8, Osbpl9, Osgepl1,
Osm, Osmr, Ostc, Ostf1, Ostm1, Otud1, Otud4, Otud5, Otud6b, Otud7b, Ovol1, Oxct1, Oxr1, Oxsr1, P2ry10, P2ry10b, P3h1, P4ha1, P4ha2, P4hb, Pabir2, Pabpc1, Pacs2, Pacsin3, Pafah1b1,
Pafah1b2, Paip2, Pak1, Pak1ip1, Pak2, Pak4, Pakap, Palb2, Palld, Pals1, Pam, Pan2, Pan3, Pank1, Pank2, Pank3, Papolg, Paqr4, Parg, Park7, Parp11, Parp14, Parp16, Parp2, Parp3,
Parp4, Parp9, Parva, Patj, Patl1, Patz1, Paxbp1, Pbrm1, Pbx1, Pbx2, Pbx3, Pcbp1, Pcbp2, Pcdh19, Pcdh7, Pcdh9, Pcdhac2, Pcf11, Pcgf3, Pcgf5, Pcgf6, Pck2, Pclo, Pcm1, Pcmt1,
Pcna, Pcnp, Pcnt, Pcnx1, Pcsk2, Pcyox1, Pdcd11, Pdcd4, Pdcd6, Pdcd6ip, Pdcl, Pdcl3, Pde12, Pde3b, Pde4b, Pde4d, Pde4dip, Pde5a, Pde7a, Pdgfc, Pdgfrb, Pdhb, Pdhx, Pdia3, Pdia6,
Pdik1l, Pdk3, Pdlim5, Pdp2, Pdpk1, Pdpr, Pdrg1, Pds5a, Pds5b, Pdxdc1, Pdzrn3, Peak1, Peg10, Peg3, Peli1, Penk, Per2, Per3, Pex11b, Pex12, Pex13, Pex2, Pex26, Pex7, Pfas,
Pfkfb2, Pfkfb3, Pfkl, Pfkm, Pfkp, Pfn2, Pggt1b, Pgm1, Pgm2, Pgm2l1, Phactr2, Phc3, Phf10, Phf12, Phf2, Phf20, Phf23, Phf3, Phf5a, Phf6, Phf8, Phip, Phka2, Phkb, Phlda1,
Phldb2, Phlpp2, Phtf2, Pi15, Pi4k2a, Pi4k2b, Pi4ka, Pias1, Pias2, Picalm, Piezo1, Piga, Pigc, Pigf, Pign, Pigo, Pigq, Pigt, Pik3c2a, Pik3ca, Pik3cd, Pik3ip1, Pik3r1, Pik3r3, Pikfyve,
Pim2, Pip4k2a, Pip4k2b, Pip4k2c, Pip4p2, Pip5k1a, Pip5k1b, Pip5k1c, Pisd, Pitpna, Pitpnb, Pitpnc1, Pitx2, Pja2, Pkd1, Pkd2, Pkia, Pkm, Pkn2, Pknox1, Pla2g15, Pla2g4a, Plaa, Plac8, Plagl2,
Plau, Plcb4, Plcl2, Plcxd2, Plec, Plek, Plekha1, Plekha2, Plekha3, Plekha5, Plekha8, Plekhf2, Plekhh1, Plekhj1, Plekhm1, Plekho2, Plin3, Plk1, Plk2, Plk4, Plod2, Plp1, Plpbp, Plpp1, Plpp3,
Plppr4, Plrg1, Plxna1, Plxna2, Plxna3, Plxnb3, Plxnc1, Plxnd1, Pmaip1, Pmepa1, Pmpca, Pnisr, Pnn, Pnpla8, Pnpt1, Pnrc2, Pofut1, Poglut2, Pogz, Pola1, Pold2, Pold3, Poldip3, Pole, Polk,
Polq, Polr1a, Polr1d, Polr1f, Polr2a, Polr2b, Polr3a, Polr3b, Polr3c, Polr3d, Polr3g, Polr3k, Pom121, Pomk, Pon2, Pop4, Popdc1, Popdc3, Porcn, Postn, Pot1a, Pot1b, Pou2f1, Pou2f2, Ppa1,
Ppa2, Ppard, Ppcs, Ppfia1, Ppfibp1, Pphln1-ps1, Ppig, Ppil2, Ppil4, Ppip5k2, Ppm1a, Ppm1g, Ppm1k, Ppme1, Ppp1ca, Ppp1cb, Ppp1r11, Ppp1r12a, Ppp1r12c, Ppp1r15b, Ppp1r2, Ppp1r3b, Ppp1r7, Ppp1r8, Ppp1r9a,
Ppp2ca, Ppp2cb, Ppp2r1a, Ppp2r1b, Ppp2r2c, Ppp2r3a, Ppp2r3c, Ppp2r5c, Ppp2r5e, Ppp3ca, Ppp3cb, Ppp3cc, Ppp3r1, Ppp4r1, Ppp4r2, Ppp4r3b, Ppp6c, Ppp6r2, Ppp6r3, Pprc1, Ppt1, Pptc7, Pqbp1, Pramel12, Prcp,
Prdm1, Prdm2, Prdm4, Prdx3, Prdx6, Prelid2, Prelp, Prf1, Prim1, Prkaca, Prkacb, Prkag2, Prkar1a, Prkar2a, Prkca, Prkcd, Prkce, Prkch, Prkcq, Prkd2, Prkx, Prlr, Prmt3, Prmt6, Pros1,
Proser1, Prox1, Prpf18, Prpf38b, Prpf40a, Prpf4b, Prpf8, Prps1l3, Prps2, Prpsap1, Prr11, Prr14l, Prrc2b, Prrc2c, Prrg1, Prrx1, Prss23, Prtg, Prune2, Psap, Psat1, Psd4, Psen1, Psen2, Psip1,
Pskh1, Psma4, Psmb1, Psmb2, Psmb4, Psmb8, Psmc1, Psmc2, Psmd1, Psmd11, Psmd14, Psmd2, Psmd3, Psmd4, Psmd6, Psmd9, Psme4, Pspc1, Ptar1, Ptbp1, Ptbp2, Ptbp3, Ptcd1, Ptch1, Ptdss1,
Pter, Ptger4, Ptgfrn, Ptgr3, Ptgs1, Ptk2b, Ptn, Ptpn14, Ptpn2, Ptpn21, Ptpn3, Ptpn4, Ptpn9, Ptpra, Ptprc, Ptprd, Ptprg, Ptprs, Ptprz1, Pts, Pttg1ip, Pum1, Pum2, Pura, Purb,
Pus7l, Pvr, Pwwp2a, Pxdc1, Pxk, Pygb, Pygl, Pygo1, Pyurf, Qars1, Qki, Qng1, Qrich1, Qsox2, Qtgal, R3hcc1l, Rab10, Rab11a, Rab11b, Rab12, Rab14, Rab1a, Rab1b, Rab21, Rab23,
Rab24, Rab27a, Rab2a, Rab33b, Rab3a, Rab3gap1, Rab3gap2, Rab3ip, Rab40c, Rab5a, Rab5c, Rab6b, Rab8b, Rabgap1, Rabgap1l, Rabgef1, Rabif, Rabl6, Rac1, Rac2, Rack1, Rad17, Rad21, Rad50, Rad54l2,
Rad9a, Rai1, Rai14, Rala, Ralb, Ralgapa1, Ralgapb, Ralgps1, Ralgps2, Ran, Ranbp2, Ranbp3, Ranbp6, Ranbp9, Rap1b, Rap1gds1, Rapgef1, Rapgef2, Rapgef6, Rars1, Rasa1, Rasa2, Rasgrp1, Rassf1, Rassf2,
Rassf5, Rb1, Rb1cc1, Rbbp4, Rbbp6, Rbbp7, Rbfox2, Rbl1, Rbm12, Rbm14, Rbm15, Rbm17, Rbm18, Rbm20, Rbm22, Rbm25, Rbm26, Rbm27, Rbm28, Rbm33, Rbm34, Rbm38, Rbm39, Rbm43, Rbm47,
Rbms2, Rc3h1, Rc3h2, Rcan2, Rcc2, Rccd1, Rchy1, Rcn1, Rcn2, Rcor1, Rdh11, Reck, Recql, Reep1, Reep5, Rel, Relch, Reln, Resf1, Rest, Retreg1, Retreg2, Rev1, Rev3l, Rfc1,
Rffl, Rfx3, Rfx5, Rfx7, Rgl2, Rgma, Rgs1, Rgs10, Rgs8, Rhebl1, Rhobtb3, Rhoh, Rhoq, Rhot1, Rhot2, Ric1, Ric8a, Rictor, Rida, Rif1, Rigi, Rimklb, Rin2, Rint1, Riok1,
Riok3, Riox2, Ripor2, Rlf, Rlim, Rmnd5a, Rmnd5b, Rmp24, Rnaseh2a, Rnd3, Rnf11, Rnf111, Rnf115, Rnf13, Rnf138, Rnf139, Rnf141, Rnf145, Rnf146, Rnf150, Rnf169, Rnf181, Rnf185, Rnf187, Rnf19a,
Rnf19b, Rnf2, Rnf20, Rnf213, Rnf34, Rnf38, Rnf4, Rnf44, Rnf6, Rnf8, Rnft1, Rngtt, Rnh1, Rnmt, Ro60, Robo1, Robo2, Rock1, Rock2, Rora, Rp2, Rpa2, Rpap1, Rpap2, Rpia,
Rpl15, Rpl18a, Rpl22, Rpl4, Rplp2, Rpn2, Rps10, Rps3, Rps5, Rps6ka3, Rps6ka5, Rps6kb1, Rptor, Rraga, Rragc, Rragd, Rras2, Rrbp1, Rreb1, Rrm1, Rrm2, Rrp12, Rrp36, Rsbn1, Rsbn1l,
Rsf1, Rsl1d1, Rspry1, Rsu1, Rtel1, Rtf1, Rtn1, Rtn3, Rtn4, Rttn, Rubcn, Rufy2, Rufy3, Runx1, Runx2, Rxra, Ryk, Ryr1, Ryr3, S100a13, S100a4, S100pbp, Sacm1l, Sacs, Sae1,
Safb, Samd4, Samd8, Samd9l, Samhd1, Samm50, Samsn1, Samtor, Sanbr, Sap30l, Sar1a, Sart1, Sart3, Sash1, Sash3, Satb1, Sbf1, Sbf2, Sbno1, Sc5d, Scaf11, Scaf4, Scaf8, Scai, Scamp2,
Scamp3, Scap, Scaper, Scarb1, Sccpdh, Scd1, Scn1a, Scoc, Scyl2, Scyl3, Sdad1, Sdc2, Sdcbp, Sdccag8, Sdf4, Sdha, Sdhaf4, Sdhb, Sdhc, Sec11a, Sec14l1, Sec14l2, Sec16a, Sec23a, Sec23b,
Sec23ip, Sec24a, Sec24b, Sec24c, Sec24d, Sec31a, Sec62, Sec63, Secisbp2, Secisbp2l, Seh1l, Selenof, Selenoi, Selenos, Sell, Sema3a, Sema3b, Sema4a, Sema4b, Sema4f, Sema6a, Sema6c, Sema6d, Sema7a, Senp1,
Senp2, Senp5, Senp6, Senp7, Septin10, Septin11, Septin5, Septin6, Septin7, Septin8, Serbp1, Serinc1, Serinc3, Serpinb6a, Serpine1, Sertad1, Sertad2, Sesn1, Sesn3, Setd1b, Setd2, Setd5, Setx, Sf1, Sf3a3,
Sf3b1, Sf3b3, Sfpq, Sfrp1, Sft2d2, Sfxn3, Sgcd, Sgcg, Sgk1, Sgms1, Sgo2a, Sgpl1, Sgpp1, Sgsm1, Sgsm3, Sgtb, Sh2b1, Sh2d2a, Sh2d3c, Sh3bgrl, Sh3bp4, Sh3d19, Sh3gl1, Sh3glb1, Sh3kbp1,
Sh3pxd2a, Sh3pxd2b, Sh3rf1, Shcbp1, Shoc2, Shox2, Shq1, Shroom3, Siah1a, Sidt2, Sik1, Sik2, Sik3, Sim2, Sipa1l1, Sipa1l2, Sirpa, Sirt1, Sirt4, Sirt6, Ska2, Skida1, Skil, Skp2, Sla,
Sla2, Slain1, Slain2, Slamf7, Slc10a7, Slc11a2, Slc12a2, Slc13a3, Slc15a4, Slc16a1, Slc16a6, Slc17a5, Slc19a2, Slc1a2, Slc1a5, Slc20a1, Slc22a23, Slc23a2, Slc25a1, Slc25a12, Slc25a16, Slc25a24, Slc25a25, Slc25a3, Slc25a30,
Slc25a32, Slc25a36, Slc25a37, Slc25a39, Slc25a4, Slc25a44, Slc25a45, Slc25a46, Slc25a51, Slc29a3, Slc2a3, Slc30a1, Slc30a5, Slc30a7, Slc30a9, Slc31a1, Slc35a1, Slc35a3, Slc35d1, Slc35e1, Slc35e2, Slc36a4, Slc37a1, Slc37a3, Slc38a1,
Slc38a2, Slc38a6, Slc38a7, Slc38a9, Slc39a1, Slc39a10, Slc39a14, Slc40a1, Slc41a1, Slc41a2, Slc43a2, Slc44a1, Slc45a4, Slc49a4, Slc4a10, Slc4a11, Slc4a2, Slc4a7, Slc5a3, Slc61a1, Slc66a3, Slc6a6, Slc6a8, Slc71a2, Slc72a1,
Slc7a1, Slc7a11, Slc7a2, Slc7a6, Slc8a1, Slc9a6, Slc9a9, Slc9b2, Slc9d1, Slco5a1, Slf2, Slfn3, Slitrk1, Slk, Slmap, Slx4, Smad1, Smad2, Smad3, Smad5, Smad7, Smap1, Smarca5, Smarcad1, Smarcc1,
Smarcc2, Smarcd2, Smc1a, Smc2, Smc3, Smc4, Smc5, Smc6, Smchd1, Smco4, Smcr8, Smg1, Smg6, Smg7, Smim14, Smim15, Smim7, Smn1, Smpd4, Smpdl3a, Sms, Smu1, Smyd3, Snai2, Snap47,
Snd1, Snn, Snrnp200, Snrnp70, Snrpb2, Snrpc, Snrpd1, Sntb1, Sntb2, Snw1, Snx14, Snx17, Snx18, Snx27, Snx3, Snx30, Snx5, Snx7, Snx9, Soat1, Sobp, Socs1, Socs2, Socs4, Socs5,
Socs6, Sod2, Son, Sort1, Sos1, Sos2, Sox9, Sp1, Sp140, Sp3, Sp4, Spacdr, Spag7, Spag9, Spart, Spast, Spata13, Spata2, Spcs1, Spcs2, Spcs3, Spdl1, Specc1, Specc1l, Spice1,
Spint2, Spire1, Spn, Spock2, Spock3, Spop, Sppl2a, Spred1, Spred2, Spring1, Spry1, Spry4, Sptan1, Sptbn1, Spty2d1, Sqstm1, Srbd1, Srcap, Srd5a1, Srd5a3, Srebf2, Srek1ip1, Srgap3, Srgn, Srl,
Srp68, Srp72, Srp9, Srpk2, Srpra, Srrm1, Srrm2, Srsf1, Srsf6, Srsf7, Ss18l1, Ssb, Ssh2, Ssr1, Ssr2, Ssr3, Ssrp1, Sstr2, Ssx2ip, St13, St3gal5, St6galnac4, St6galnac5, St8sia1, St8sia4,
Stag2, Stam, Stam2, Stard4, Stard9, Stat3, Stat4, Stat5a, Stat5b, Stat6, Stau2, Stbd1, Stc1, Stc2, Stim2, Sting1, Stip1, Stk10, Stk11, Stk17b, Stk24, Stk25, Stk3, Stk35, Stk38l,
Stk39, Stk4, Stk40, Ston2, Stradb, Strap, Strbp, Strn, Strn3, Stt3a, Stt3b, Stx11, Stx12, Stx16, Stx17, Stx6, Stxbp3, Styxl2, Sucla2, Suclg1, Suco, Sufu, Sulf1, Sumf1, Sun1,
Sun2, Suox, Supt16, Supt20, Supt6, Susd6, Suz12, Sv2a, Sv2b, Svil, Swap70, Swt1, Syde2, Syf2, Sympk, Sync, Syncrip, Syne1, Syngr1, Syngr2, Synj1, Synj2, Synpo, Synpo2, Synrg,
Sypl1, Syt11, Syt4, Szrd1, Tab1, Tab2, Tab3, Tacc1, Tacc3, Tada1, Tada2b, Tada3, Taf1, Taf12, Taf13, Taf2, Taf3, Taf4, Taf5, Taf6, Tagln2, Tanc2, Tango2, Tango6, Taok1,
Taok2, Tap1, Tapbp, Tapbpl, Tardbp, Tars3, Tasor, Tasp1, Tax1bp1, Tbc1d1, Tbc1d10c, Tbc1d14, Tbc1d15, Tbc1d17, Tbc1d22a, Tbc1d24, Tbc1d2b, Tbc1d30, Tbc1d31, Tbc1d4, Tbcel, Tbck, Tbk1, Tbkbp1, Tbl1x,
Tbl1xr1, Tbl3, Tbpl1, Tbx1, Tbx15, Tbx3, Tbxa2r, Tcaf1, Tcaim, Tcf20, Tcf4, Tcf7l2, Tcirg1, Tcp11l2, Tdp2, Tdrd7, Tead1, Tead4, Tecpr2, Tef, Tenm3, Tent4b, Tent5a, Tent5c, Tep1,
Tes3-ps, Tet1, Tet2, Tet3, Tex2, Tex261, Tex264, Tex30, Tfb1m, Tfip11, Tfrc, Tgfbr1, Tgfbr2, Tgfbr3, Tgif1, Tgm2, Tgoln1, Tgs1, Thada, Thap2, Thbs1, Themis, Thoc1, Thoc2, Thoc7,
Thumpd1, Thumpd3, Tial1, Tiam1, Ticrr, Tigd2, Timeless, Timm10, Timm29, Timp2, Timp3, Tiparp, Tirap, Tjp1, Tlcd3a, Tle4, Tle5, Tlk1, Tlk2, Tln1, Tln2, Tlnrd1, Tlr1, Tlr4, Tm2d3,
Tm9sf1, Tm9sf2, Tm9sf3, Tm9sf4, Tmcc1, Tmed5, Tmed8, Tmed9, Tmem119, Tmem120b, Tmem123, Tmem126b, Tmem127, Tmem128, Tmem131l, Tmem135, Tmem147, Tmem154, Tmem164, Tmem167, Tmem168, Tmem170, Tmem170b, Tmem182, Tmem19,
Tmem208, Tmem209, Tmem230, Tmem234, Tmem245, Tmem248, Tmem263, Tmem268, Tmem33, Tmem38b, Tmem39a, Tmem39b, Tmem45a, Tmem59, Tmem64, Tmem65, Tmem79, Tmem87a, Tmem87b, Tmem94, Tmem9b, Tmpo, Tmtc2, Tmtc3, Tmtc4,
Tmx3, Tmx4, Tnf, Tnfaip1, Tnfaip3, Tnfaip8, Tnfrsf19, Tnfrsf1a, Tnfrsf22, Tnfrsf26, Tnfrsf9, Tnfsf10, Tnfsf11, Tnfsf8, Tnik, Tnks, Tnks2, Tnni1, Tnnt2, Tnpo1, Tnpo2, Tnpo3, Tnr, Tnrc18, Tnrc6a,
Tnrc6b, Tnrc6c, Tns3, Tob1, Tob2, Tomm34, Tomm70a, Top2a, Top2b, Topbp1, Topors, Tor1aip2, Tox, Tpgs2, Tpi1, Tpm3, Tpm4, Tpp1, Tpp2, Tprg1l, Tprkb, Tra2b, Traf3, Traf6, Trak1,
Trak2, Tram1, Trappc10, Trappc11, Trappc2b, Trappc4, Trappc8, Trib1, Trib2, Trim2, Trim23, Trim25, Trim28, Trim33, Trim35, Trim36, Trim37, Trim44, Trim56, Trim59, Trio, Triobp, Trip11, Trip12, Trmt10a,
Trmt10c, Trmt11, Trmt1l, Trmt2a, Trmt2b, Trp53bp1, Trp53bp2, Trp53inp1, Trp53inp2, Trpm3, Trpm7, Trps1, Trrap, Tsc1, Tsc2, Tsc22d1, Tsc22d2, Tsc22d3, Tsn, Tsnax, Tspan13, Tspan3, Tspan32, Tspan9, Tspyl1,
Tsr1, Tstd3, Ttc14, Ttc17, Ttc3, Ttc39b, Ttc4, Ttc7b, Tti2, Ttn, Ttyh1, Ttyh3, Tuba1a, Tuba4a, Tubb5, Tubb6, Tubd1, Tube1, Tusc3, Tut1, Tut4, Tut7, Twf1, Txn1, Txndc11,
Txndc12, Txndc5, Txnip, Txnl1, Txnrd1, U2surp, Uap1, Uba1, Uba2, Ubac1, Ubap2, Ubap2l, Ubash3a, Ubash3b, Ubb, Ube2b, Ube2d1, Ube2d2a, Ube2d3, Ube2f, Ube2g1, Ube2j1, Ube2k, Ube2n, Ube2q1,
Ube2r2, Ube2z, Ube3a, Ube3b, Ube3c, Ube4a, Ube4b, Ubl3, Ubl4a, Ubn2, Ubp1, Ubqln1, Ubqln2, Ubqln4, Ubr1, Ubr2, Ubr3, Ubr4, Ubr5, Ubr7, Ubtd1, Ubtf, Ubxn1, Ubxn4, Ubxn7,
Uchl5, Ufd1, Ufm1, Ugcg, Ugdh, Uhmk1, Uhrf1, Uimc1, Ulk2, Ulk3, Umad1, Unc119b, Unc13a, Unc80, Upf2, Upf3a, Uqcrfs1, Urgcp, Usf2, Usf3, Uso1, Usp10, Usp12, Usp14, Usp15,
Usp16, Usp2, Usp20, Usp22, Usp24, Usp25, Usp31, Usp32, Usp33, Usp34, Usp37, Usp39, Usp4, Usp40, Usp42, Usp45, Usp46, Usp47, Usp48, Usp49, Usp5, Usp53, Usp6nl, Usp7, Usp8,
Usp9x, Uspl1, Ust, Utp14b, Utp15, Utp20, Utrn, Uty, Uvrag, Vamp1, Vamp3, Vamp4, Vapa, Vapb, Vars1, Vash2, Vasn, Vav3, Vbp1, Vcan, Vcl, Vcpip1, Vdac1, Vdac2, Vegfa,
Vegfb, Vezf1, Vezt, Vgll4, Vhl, Virma, Vkorc1l1, Vldlr, Vma22, Vmp1, Vps13a, Vps13b, Vps13c, Vps18, Vps26c, Vps33a, Vps33b, Vps35, Vps36, Vps41, Vps4b, Vps50, Vps53, Vps54, Vps8,
Vrk3, Vsir, Vta1, Vti1b, Vwa5a, Vwa8, Wac, Wapl, Wars1, Wasf2, Washc4, Wasl, Wbp1l, Wdfy2, Wdfy3, Wdr1, Wdr26, Wdr35, Wdr36, Wdr37, Wdr4, Wdr43, Wdr44, Wdr45, Wdr70,
Wdr81, Wdr82, Wdr89, Wee1, Wipf1, Wipi1, Wls, Wnk1, Wnt9a, Wrn, Wsb1, Wtap, Wwc2, Wwp1, Wwtr1, Xab2, Xbp1, Xiap, Xpo1, Xpo4, Xpo5, Xpo6, Xpot, Xpr1, Xrcc4,
Xrn1, Xrn2, Xylt1, Yars1, Ybx1, Ybx3, Yipf5, Yipf6, Ylpm1, Yme1l1, Yod1, Ypel5, Yrdc, Ythdc1, Ythdf3, Ywhab, Ywhag, Ywhah, Ywhaz, Yy1, Zbp1, Zbtb1, Zbtb10, Zbtb11, Zbtb18,
Zbtb20, Zbtb24, Zbtb34, Zbtb35, Zbtb37, Zbtb38, Zbtb4, Zbtb41, Zbtb42, Zbtb44, Zbtb47, Zbtb7a, Zbtb7b, Zbtb8a, Zbtb9, Zc2hc1a, Zc3h12d, Zc3h14, Zc3h6, Zc3h7a, Zc3h7b, Zc3hav1, Zc3hav1l, Zcchc14, Zcchc18,
Zcchc2, Zcchc24, Zcchc8, Zcchc9, Zdhhc18, Zdhhc2, Zdhhc20, Zdhhc21, Zdhhc6, Zdhhc7, Zeb1, Zeb2, Zfand3, Zfand5, Zfand6, Zfc3h1, Zfhx3, Zfhx4, Zfp1008, Zfp101, Zfp106, Zfp11, Zfp113, Zfp119a, Zfp12,
Zfp120, Zfp141, Zfp143, Zfp148, Zfp157, Zfp160, Zfp175, Zfp182, Zfp207, Zfp217, Zfp236, Zfp24, Zfp26, Zfp260, Zfp263, Zfp266, Zfp273, Zfp275, Zfp280b, Zfp280c, Zfp280d, Zfp281, Zfp292, Zfp300, Zfp317,
Zfp318, Zfp322a, Zfp35, Zfp354c, Zfp36, Zfp362, Zfp367, Zfp36l1, Zfp382, Zfp385a, Zfp386, Zfp39, Zfp395, Zfp397, Zfp40, Zfp422, Zfp442, Zfp445, Zfp451, Zfp458, Zfp46, Zfp462, Zfp473, Zfp507, Zfp51,
Zfp511, Zfp512, Zfp512b, Zfp516, Zfp518a, Zfp518b, Zfp52, Zfp526, Zfp53, Zfp54, Zfp568, Zfp58, Zfp597, Zfp599, Zfp60, Zfp606, Zfp607a, Zfp607b, Zfp608, Zfp619, Zfp62, Zfp622, Zfp623, Zfp626, Zfp629,
Zfp637, Zfp638, Zfp644, Zfp65, Zfp652, Zfp655, Zfp664, Zfp667, Zfp68, Zfp697, Zfp706, Zfp708, Zfp710, Zfp712, Zfp715, Zfp72, Zfp729a, Zfp738, Zfp74, Zfp740, Zfp748, Zfp758, Zfp760, Zfp763, Zfp770,
Zfp772, Zfp775, Zfp777, Zfp799, Zfp800, Zfp810, Zfp820, Zfp825, Zfp827, Zfp830, Zfp831, Zfp84, Zfp846, Zfp85, Zfp850, Zfp866, Zfp867, Zfp87, Zfp871, Zfp873, Zfp874a, Zfp874b, Zfp9, Zfp930, Zfp932,
Zfp933, Zfp937, Zfp941, Zfp942, Zfp943, Zfp944, Zfp946, Zfp949, Zfp950, Zfp951, Zfp955b, Zfp958, Zfp959, Zfp961, Zfp97, Zfp971, Zfp974, Zfp983, Zfp994, Zfx, Zfyve1, Zfyve16, Zfyve26, Zfyve9, Zgrf1,
Zhx1, Zhx2, Zic1, Zkscan1, Zkscan3, Zmat2, Zmat3, Zmiz1, Zmym2, Zmym4, Zmym5, Zmym6, Zmynd11, Zmynd19, Zmynd8, Znfx1, Znrf1, Znrf2, Zpr1, Zranb1, Zranb2, Zrsr2, Zscan12, Zscan2, Zscan26,
Zswim1, Zup1, Zwilch, Zxdb, Zyg11b, Zyx, Zzef1

Targets supported by HITS-CLIP, Luciferase Reporter Assay, qPCR (1):
Ptpn22

Targets supported by HITS-CLIP, Western Blot, qPCR (3):
Dusp5 Dusp6 Ptpn11

Targets supported by HITS-CLIP, qCLASH (67):
0610030E20Rik, A430033K04Rik, Apaf1, Apeh, Arfgef1, Atl3, Aup1, Btg2, Ccdc71l, Cdc27, Cep192, Cip2a, Crkl, Cyb5b, Ddb1, Ddi2, Dhx15, Dhx36, Dhx38, Dnajb12, Dyrk2, Eef2, Eif4e2, Fastkd2, Ggnbp2,
Gramd4, Grsf1, Hapstr1, Heca, Hnrnpdl, Hspa9, Ints7, Kcnq5, Lonrf1, Mcl1, Msi2, Mtch2, Nfat5, Nusap1, Ogt, Parp1, Prkci, Prmt1, Psma1, Pten, Rad23b, Rap2c, Rnf168, Rnf7, Scd2,
Smurf2, Spryd4, Sri, Srpk1, Swi5, Tars1, Tcerg1, Tpr, Trim24, Uhrf2, Umps, Usp38, Wdr48, Xpo7, Ywhae, Zbed6, Zfp809

Targets supported by qCLASH (37):
- Amd1 (S-adenosylmethionine decarboxylase 1)
- Atf6b (activating transcription factor 6 beta)
- Bag4 (BCL2-associated athanogene 4)
- Cd48 (CD48 antigen)
- Cd81 (CD81 antigen)
- Creg1 (cellular repressor of E1A-stimulated genes 1)
- Ecd (ecdysoneless cell cycle regulator)
- Eif3l (eukaryotic translation initiation factor 3, subunit L)
- Emc2 (ER membrane protein complex subunit 2)
- Fam120a (family with sequence similarity 120, member A)
- Fbxo7 (F-box protein 7)
- Fcmr (Fc fragment of IgM receptor)
- Gm15446 (predicted gene 15446)
- Hdac3 (histone deacetylase 3)
- Helq (helicase, POLQ-like)
- Hip1 (huntingtin interacting protein 1)
- Kat5 (K(lysine) acetyltransferase 5)
- Mcph1 (microcephaly, primary autosomal recessive 1)
- Meaf6 (MYST/Esa1-associated factor 6)
- Morf4l1 (mortality factor 4 like 1)
- Mrm1 (mitochondrial rRNA methyltransferase 1)
- Phf1 (PHD finger protein 1)
- Phgdh (3-phosphoglycerate dehydrogenase)
- Pim1 (Pim1, proto-oncogene, serine/threonine kinase)
- Ppie (peptidylprolyl isomerase E (cyclophilin E))
- Ppp1cc (protein phosphatase 1 catalytic subunit gamma)
- Psmd13 (proteasome (prosome, macropain) 26S subunit, non-ATPase, 13)
- Rorb (RAR-related orphan receptor beta)
- Rps13 (ribosomal protein S13)
- Setdb1 (SET domain, bifurcated 1)
- Smpdl3b (sphingomyelin phosphodiesterase, acid-like 3B)
- Tgds (TDP-glucose 4,6-dehydratase)
- Tigar (Trp53 induced glycolysis regulatory phosphatase)
- Ube2g2 (ubiquitin-conjugating enzyme E2G 2)
- Ube2h (ubiquitin-conjugating enzyme E2H)
- Urb2 (URB2 ribosome biogenesis 2 homolog (S. cerevisiae))
- Znhit1 (zinc finger, HIT domain containing 1)

microRNA: mmu-miR-181a-5p
